# craniotubular dysplasia Ikegawa type

Organism: Rattus norvegicus
Source: Rat Genome Database disease ontology annotations
Evidence codes: ISO sequence orthology; ISS sequence or structural similarity

A craniodiaphyseal dysplasia characterized by childhood-onset short stature in association with macrocephaly, dolichocephaly, or prominent forehead that has material basis in homozygous or compound heterozygous mutation in the TMEM53 gene on chromosome 1p34.1.

Genes annotated directly (1):
- Tmem53 (transmembrane protein 53): ISO from OMIM; ISO from ClinVar PMID:25741868; ISS from MouseDO

Identifier: DOID:0112340
Synonyms: CTDI; TMEM53-RELATED CRANIOTUBULAR DYSPLASIA
Parent terms: is a autosomal recessive disease; is a craniodiaphyseal dysplasia
